lactoylglutathione lyase activity (GO:0004462)
Homo sapiens, miEAA, GO Annotations indirect mature

microRNAs (133):
hsa-let-7a-5p, hsa-let-7b-5p, hsa-let-7c-5p, hsa-let-7d-5p, hsa-let-7e-5p, hsa-let-7f-5p, hsa-let-7g-5p, hsa-let-7i-5p, hsa-miR-103a-2-5p, hsa-miR-106a-5p, hsa-miR-106b-5p, hsa-miR-1250-3p, hsa-miR-1264, hsa-miR-1272, hsa-miR-1287-3p, hsa-miR-1294, hsa-miR-137-3p, hsa-miR-142-5p, hsa-miR-153-5p, hsa-miR-15b-3p, hsa-miR-17-5p, hsa-miR-183-5p, hsa-miR-186-3p, hsa-miR-1910-3p, hsa-miR-193b-3p,
hsa-miR-202-3p, hsa-miR-205-3p, hsa-miR-2053, hsa-miR-20a-5p, hsa-miR-20b-5p, hsa-miR-222-3p, hsa-miR-298, hsa-miR-302a-3p, hsa-miR-302b-3p, hsa-miR-302c-3p, hsa-miR-302d-3p, hsa-miR-302e, hsa-miR-30a-3p, hsa-miR-30d-3p, hsa-miR-30e-3p, hsa-miR-3127-3p, hsa-miR-3179, hsa-miR-3185, hsa-miR-3609, hsa-miR-3616-5p, hsa-miR-3622b-5p, hsa-miR-3662, hsa-miR-3667-3p, hsa-miR-3682-3p, hsa-miR-3689d,
hsa-miR-3714, hsa-miR-372-3p, hsa-miR-373-3p, hsa-miR-379-3p, hsa-miR-380-3p, hsa-miR-411-3p, hsa-miR-4261, hsa-miR-4274, hsa-miR-4316, hsa-miR-4422, hsa-miR-4432, hsa-miR-4458, hsa-miR-4490, hsa-miR-4495, hsa-miR-4496, hsa-miR-4500, hsa-miR-4519, hsa-miR-4635, hsa-miR-4642, hsa-miR-4670-3p, hsa-miR-4678, hsa-miR-4691-5p, hsa-miR-4712-3p, hsa-miR-4774-5p, hsa-miR-4775,
hsa-miR-4796-3p, hsa-miR-4796-5p, hsa-miR-4803, hsa-miR-494-3p, hsa-miR-499a-3p, hsa-miR-499b-3p, hsa-miR-5193, hsa-miR-519d-3p, hsa-miR-520a-3p, hsa-miR-520b-3p, hsa-miR-520c-3p, hsa-miR-520d-3p, hsa-miR-520e-3p, hsa-miR-520f-3p, hsa-miR-526b-3p, hsa-miR-539-5p, hsa-miR-548ah-5p, hsa-miR-548an, hsa-miR-548ao-5p, hsa-miR-548ax, hsa-miR-548c-3p, hsa-miR-5590-3p, hsa-miR-5681b, hsa-miR-569, hsa-miR-5696,
hsa-miR-573, hsa-miR-579-3p, hsa-miR-590-3p, hsa-miR-605-3p, hsa-miR-605-5p, hsa-miR-6126, hsa-miR-622, hsa-miR-6509-5p, hsa-miR-651-3p, hsa-miR-6511a-5p, hsa-miR-660-3p, hsa-miR-664b-3p, hsa-miR-6734-3p, hsa-miR-6749-3p, hsa-miR-6756-3p, hsa-miR-6792-3p, hsa-miR-6800-5p, hsa-miR-6802-5p, hsa-miR-6815-5p, hsa-miR-6835-3p, hsa-miR-6851-5p, hsa-miR-6864-5p, hsa-miR-6865-5p, hsa-miR-6868-3p, hsa-miR-7-5p,
hsa-miR-7515, hsa-miR-7847-3p, hsa-miR-892c-3p, hsa-miR-9-3p, hsa-miR-92a-3p, hsa-miR-93-5p, hsa-miR-9500, hsa-miR-98-5p
